positive regulation of T cell activation
Macaca mulatta, Gene Ontology annotations

Any process that activates or increases the frequency, rate or extent of T cell activation.

Identifier: GO:0050870
Synonyms: positive regulation of T lymphocyte activation; positive regulation of T-cell activation; positive regulation of T-lymphocyte activation; up regulation of T cell activation; up-regulation of T cell activation; upregulation of T cell activation
Parent terms: is a regulation of T cell activation; is a positive regulation of lymphocyte activation; is a positive regulation of leukocyte cell-cell adhesion
Regulates: positively regulates T cell activation
Child terms with annotated genes: T cell costimulation (23); positive regulation of T cell proliferation (59); positive regulation of T cell differentiation (55); positive regulation of alpha-beta T cell activation (35); positive regulation of gamma-delta T cell activation (3); positive regulation of establishment of T cell polarity (2); positive regulation of T cell costimulation (1); positive regulation of memory T cell activation (1); positive regulation of T cell activation via T cell receptor contact with antigen bound to MHC molecule on antigen presenting cell (2)
Aspect: biological process
Evidence codes: IBA biological aspect of ancestor; IEA electronic annotation; ISS sequence or structural similarity

Genes annotated directly (3):
- CYRIB (CYFIP related Rac1 interactor B): involved in, IBA; IEA
- LOC716034 (signal-regulatory protein gamma): involved in, IBA; IEA
- THY1 (Thy-1 cell surface antigen): involved in, ISS

Genes annotated directly: involved in, IEA (13):
- YWHAG (tyrosine 3-monooxygenase/tryptophan 5-monooxygenase activation protein gamma)
- LCK (LCK proto-oncogene, Src family tyrosine kinase)
- CD28 (CD28 molecule)
- CCDC88B (coiled-coil domain containing 88B)
- FBXO38 (F-box protein 38)
- Q9BDM6
- CD47 (CD47 molecule)
- CARD11 (caspase recruitment domain family member 11)
- CCR2 (C-C motif chemokine receptor 2)
- FCHO1 (FCH and mu domain containing endocytic adaptor 1)
- TNFSF11 (TNF superfamily member 11)
- PYCARD (PYD and CARD domain containing)
- PRKAA1 (protein kinase AMP-activated catalytic subunit alpha 1)

Genes annotated directly: involved in, IBA (16):
A0A5F8AH81 A0A5F8AMA2 A0A5F8ASX1 B2M F7DKI0 HSPD1 LOC114670534 LOC693438 LOC715912 MAMU-DMA MAMU-DOA MAMU-DPA Mamu-DPA1 MAMU-DRA MAMU-DRB1 SIRPA

Further genes annotated to more specific terms (122):
- VSIR (V-set immunoregulatory receptor)
- PRKCQ (protein kinase C theta)
- PTPRC (protein tyrosine phosphatase receptor type C)
- IL4I1 (interleukin 4 induced 1)
- TNFSF4 (TNF superfamily member 4)
- EP300 (E1A binding protein p300)
- LEP (leptin)
- ZBTB7B (zinc finger and BTB domain containing 7B)
- KAT5 (lysine acetyltransferase 5)
- RARA (retinoic acid receptor alpha)
- NCK1 (NCK adaptor protein 1)
- DPP4 (dipeptidyl peptidase 4)
- TNFSF9 (TNF superfamily member 9)
- RHOH (ras homolog family member H)
- AP3B1 (adaptor related protein complex 3 subunit beta 1)
- NKAP (NFKB activating protein)
- CD6 (CD6 molecule)
- BCL6 (BCL6 transcription repressor)
- TYK2 (tyrosine kinase 2)
- IL12A (interleukin 12A)
- CCR7 (C-C motif chemokine receptor 7)
- CBFB (core-binding factor subunit beta)
- VCAM1 (vascular cell adhesion molecule 1)
- OPA1 (OPA1 mitochondrial dynamin like GTPase)
- DOCK8 (dedicator of cytokinesis 8)
- JAK2 (Janus kinase 2)
- AGER (advanced glycosylation end-product specific receptor)
- CD40LG (CD40 ligand)
- FADD (Fas associated via death domain)
- ZP3 (zona pellucida glycoprotein 3)
- TAPBPL (TAP binding protein like)
- SRC (SRC proto-oncogene, non-receptor tyrosine kinase)
- CD81 (CD81 molecule)
- NLRP3 (NLR family pyrin domain containing 3)
- RASGRP1 (RAS guanyl releasing protein 1)
- ZMIZ1 (zinc finger MIZ-type containing 1)
- IL18 (interleukin 18)
- ABL1 (ABL proto-oncogene 1, non-receptor tyrosine kinase)
- SHH (sonic hedgehog signaling molecule)
- TNFRSF13C (TNF receptor superfamily member 13C)
- NXPE3 (neurexophilin and PC-esterase domain family member 3)
- IGFBP2 (insulin like growth factor binding protein 2)
- RASAL3 (RAS protein activator like 3)
- FOXO3 (forkhead box O3)
- YES1 (YES proto-oncogene 1, Src family tyrosine kinase)
- TNFRSF14 (TNF receptor superfamily member 14)
- ICOS (inducible T cell costimulator)
- IL1B (interleukin 1 beta)
- IL2 (interleukin 2)
- IL4 (interleukin 4)
- MDK (midkine)
- SOX4 (SRY-box transcription factor 4)
- CD209 (CD209 molecule)
- FGR (FGR proto-oncogene, Src family tyrosine kinase)
- RAG1 (recombination activating 1)
- VAV1 (vav guanine nucleotide exchange factor 1)
- TNFSF14 (TNF superfamily member 14)
- CD5 (CD5 molecule)
- SOCS1 (suppressor of cytokine signaling 1)
- PIK3R6 (phosphoinositide-3-kinase regulatory subunit 6)
- CD80 (CD80 molecule)
- ICOSLG (inducible T cell costimulator ligand)
- XBP1 (X-box binding protein 1)
- TFRC (transferrin receptor)
- HAVCR2 (hepatitis A virus cellular receptor 2)
- SART1 (spliceosome associated factor 1, recruiter of U4/U6.U5 tri-snRNP)
- RUNX3 (RUNX family transcription factor 3)
- IL6 (interleukin 6)
- FOXP3 (forkhead box P3)
- IL12B (interleukin 12B)
- GATA3 (GATA binding protein 3)
- IL21 (interleukin 21)
- VNN1 (vanin 1)
- BRD2 (bromodomain containing 2)
- SOCS5 (suppressor of cytokine signaling 5)
- KLHL25 (kelch like family member 25)
- CD274 (CD274 molecule)
- B7
- TMIGD2 (transmembrane and immunoglobulin domain containing 2)
- ZBTB16 (zinc finger and BTB domain containing 16)
- CD160 (CD160 molecule)
- ZBTB1 (zinc finger and BTB domain containing 1)
- NCKAP1L (NCK associated protein 1 like)
- MALT1 (MALT1 paracaspase)
- CD46 (CD46 molecule)
- IL6ST (interleukin 6 cytokine family signal transducer)
- AIF1 (allograft inflammatory factor 1)
- LOC114675520
- PTPN6 (protein tyrosine phosphatase non-receptor type 6)
- IL15 (interleukin 15)
- NCK2 (NCK adaptor protein 2)
- DUSP10 (dual specificity phosphatase 10)
- TGFBR2 (transforming growth factor beta receptor 2)
- ANXA1 (annexin A1)
- IL2RA (interleukin 2 receptor subunit alpha)
- AMBRA1 (autophagy and beclin 1 regulator 1)
- PTPN22 (protein tyrosine phosphatase non-receptor type 22)
- CCL5 (C-C motif chemokine ligand 5)
- ZAP70 (zeta chain of T cell receptor associated protein kinase 70)
- IGF2 (insulin like growth factor 2)
- CD276 (CD276 molecule)
- COMMD3 (COMM domain containing 3)
- SOX13 (SRY-box transcription factor 13)
- MAMU-E (major histocompatibility complex, class I, E)
- IHH (Indian hedgehog signaling molecule)
- TRAF6 (TNF receptor associated factor 6)
- CD3E (CD3 epsilon subunit of T-cell receptor complex)
- GLI3 (GLI family zinc finger 3)
- IL1A (interleukin 1 alpha)
- CD1D (CD1d molecule)
- FYN (FYN proto-oncogene, Src family tyrosine kinase)
- IL23A (interleukin 23 subunit alpha)
- IL36B (interleukin 36 beta)
- RHOA (ras homolog family member A)
- ZP4 (zona pellucida glycoprotein 4)
- TGFB1 (transforming growth factor beta 1)
- IL12RB1 (interleukin 12 receptor subunit beta 1)
- PCK1 (phosphoenolpyruvate carboxykinase 1)
- PTPN11 (protein tyrosine phosphatase non-receptor type 11)
- HHLA2 (HHLA2 member of B7 family)
- IGF1 (insulin like growth factor 1)
- PRKCZ (protein kinase C zeta)
